Organism: Homo sapiens
Source: TargetScan Human 7.2
Method: predicted from conserved seed matches in 3' UTRs; 8mer sites are usually the strongest, then 7mer-m8 and 7mer-A1

Predicted targets whose best site is 7mer-a1 (88):
UBE2H, ANKRD17, CYRIB, ADARB1, FRMD4B, DDR2, TMEM33, POU2F1, TWIST1, ZBTB43, SOX5, PCGF5, SESN3, PHPT1, CALU, CAD, MON2, CREBZF, PDE7B, NUTF2, PLPP3, NRF1, CAV2, FLRT3, KLF7,
NCOA1, ZBTB4, SH3PXD2A, ZNF740, PTPRG, ST8SIA4, CD44, LMAN2, SP6, CHSY3, ITPKC, DAZAP1, EPAS1, SLC7A1, NDE1, PURA, FGF2, DLX2, PGRMC2, FGF16, IGF1, THRA, PRDM16, TMEM170A, STC2,
MMP16, LMO3, SLC38A1, MYO10, PHYHIPL, KPNA6, VGLL4, HOXA10-HOXA9, PPM1B, TLE2, ENSG00000258311, GOLIM4, EGR1, KDM4B, HIC2, RABEP1, TBC1D4, PDS5A, CELF5, PCDH17, SMOC1, MLLT6, PXN, FIGN, ANOS1,
SLITRK6, TRA2B, FRY, WNK1, PLCE1, TSPAN14, CALD1, PCBP4, SETD6, HOXA9, RPAP3, EXOC6B, UBE2J1

Predicted targets whose best site is 7mer-m8 (217):
YAP1, SIK2, PALD1, REPS2, DSTYK, EDEM3, GPBP1L1, NECTIN3, FAT3, NID2, ARHGEF2, TANC1, STIMATE, ARHGAP20, KIAA0319L, DUSP5, TACC2, CNIH2, RREB1, UBE2W, IQGAP2, CELF2, LIN54, ASTN1, ZEB1,
ADAMTSL3, WAPL, FUT9, BEND7, TAB3, KCTD16, CISD2, CNEP1R1, CHMP5, DNMT3A, C8orf44-SGK3, EML4, TXLNG, KLF12, TNIK, FBXW11, C1orf21, EBF1, QKI, RORB, SAMD12, ZHX2, FOS, TMEM87A, MCFD2,
ANKRD52, PHLPP2, FAM133A, PSD2, MBNL1, ZKSCAN1, RUNX1, CECR2, ATRX, FAM53B, UXS1, ATAD2B, ADAM10, NAP1L1, PDGFRA, ABHD4, TACC1, PDE7A, COPS2, DNAAF9, ANKRD13C, BAZ2A, ASB14, UBE2R2, STK11,
DCBLD2, YWHAE, ITGA1, IREB2, IL13RA1, FGL2, FOXP1, SLC23A2, DCP2, SMARCC2, USP6, ADRB1, RCOR1, SCUBE3, PPP2R5E, PAQR3, CERS1, BRWD3, BTN3A2, NAV3, ENOX2, FBXO28, APLP2, TSPAN3, ACVR2A,
ELAVL2, GNAS, MFSD6, ITGA8, RORA, TMEM184C, PHF6, ZHX1, UNKL, MSH6, MTOR, SYPL1, NACC2, AEBP2, CITED2, DDI2, PIK3CB, ATP1B4, SOCS7, ATXN7L1, ZNF710, MAP3K4, PPP1R9A, AC073610.2, TRIM71,
PLEKHH1, PPARGC1B, VANGL1, NFIA, IPPK, CSNK1A1, C6orf62, SNN, ETNK1, NACC1, SUZ12, BBX, GCNT2, LONRF3, SLC30A1, CHP1, MEIS2, OXSR1, CSRP2, STIM2, SGK3, THRB, MMP24, FAM180A, IKZF4,
TMEM200B, ATF7IP, C9orf72, MAPK8, ARHGEF3, CDC42SE1, CXXC5, MAP3K2, ZBTB10, CABLES1, ACVR1C, TULP4, CRIM1, NOL7, USP9X, GFPT2, FN1, KCMF1, CDK17, ARID4B, TMED5, NDUFB9, ABCA1, LRRC1, ZBTB18,
TGIF2, CMIP, ITGB8, CCDC144A, MAGT1, PLAG1, GOLGA4, ST6GAL2, PLXDC2, EHD3, CDC42EP3, ADD3, TEAD1, KDM3A, INO80D, HIPK3, UCK2, DLL4, YWHAZ, KMT2A, PRKCE, SRR, ZNF217, CCDC88A, GGNBP2,
TSLIG2, NRDC, VLDLR, FOXQ1, ZNF703, LOX, LZTS3, SUMO3, RFX7, RNF216, DTNA, YWHAG, AP3B1, SLC20A2, DDHD1, MKRN1, PTPRF

Predicted targets whose best site is 8mer (169):
ABL2, ACER2, ACOX1, ACVR2B, ADAMTS3, AK4, ALX4, ANKRD44, AREL1, ARHGEF12, ARL15, ARMC8, ATAD1, ATF6, B3GAT2, BCAR3, C9orf40, CA5B, CBLB, CBLL1, CC2D1B, CCDC85C, CD151, CD2AP, CDK5R1,
CDK7, CELF1, CELSR2, CEP85L, CFL2, CHAD, CHRM3, CNOT7, COL12A1, COL19A1, COL4A5, CPEB4, CREBRF, CTNNA2, CXADR, CXCL11, CYB5R4, DDIT4, DEPDC1B, DIO2, DPF3, EMC1, EPG5, ERBB4, ESRP1,
F9, FAM199X, FGF7, FUBP1, FXR1, G3BP2, GAN, GNA12, GNPTAB, GREB1L, GREM1, GRK3, HACE1, HHIPL1, HNMT, IFFO2, ITGA3, ITGA6, ITPK1, KATNBL1, KDM5A, KDM6A, KLF13, KLHL3, KTN1,
LCOR, LEPROTL1, LIN28B, LLGL2, LPAR4, LRP2, MAP3K5, MAPRE1, MARS2, MDGA2, MECP2, MED12L, MEDAG, MEF2C, MFN1, MMAB, MOGS, MPP7, MVB12B, MYO5B, NAA25, NEDD4, NET1, NLK, NOVA1,
NR6A1, NRIP1, NUFIP2, NUP155, PAK4, PAWR, PDE4B, PDE8A, PEX13, PIGB, PLCB1, PLEKHA3, PNRC1, PON2, PPP2R2A, PPP4R2, PTAR1, PTPN3, PTPRU, PTPRZ1, PURG, RABGAP1, RAP2A, RAPGEF4, RAPH1,
RB1, RBM47, RFX3, RNF14, RNGTT, RPS6KA6, RUNDC1, SBNO1, SCAI, SCD, SDC2, SEC16B, SECISBP2L, SEMA3A, SERPINE2, SH3GLB1, SINHCAF, SLC24A2, SLC33A1, SLC39A10, SLC45A4, SLC49A4, SLC7A11, SOWAHC, SP1,
STRIP2, STX11, TAB2, TAOK1, TFAM, TIA1, TMEM106B, TMEM62, TMSB4X, TPPP, TRIM13, TUBGCP3, UPRT, USP37, VAMP3, WDR47, WHAMM, WNT9A, ZBTB20

microRNA family: miR-199-3p
